protein auto-ADP-ribosylation
Macaca mulatta, Gene Ontology annotations

The ADP-ribosylation by a protein of one or more of its own amino acid residues, or residues on an identical protein.

Identifier: GO:0070213
Synonyms: protein amino acid auto-ADP-ribosylation
Parent terms: is a post-translational protein modification
Aspect: biological process
Evidence codes: IEA electronic annotation

Genes annotated directly: involved in, IEA (10):
PARP1, PARP11, PARP12, PARP16, PARP2, PARP3, PARP8, PKM, TNKS, TNKS2
